retrograde vesicle-mediated transport, Golgi to endoplasmic reticulum (GO:0006890)
Mus musculus, miEAA, GO Annotations indirect mature

microRNAs (92):
- mmu-miR-320-3p
- mmu-miR-351-5p
- mmu-miR-340-5p
- mmu-miR-125a-5p
- mmu-miR-362-5p
- mmu-miR-466a-3p
- mmu-miR-466b-3p
- mmu-miR-190a-5p
- mmu-miR-466m-3p
- mmu-miR-590-3p
- mmu-miR-223-3p
- mmu-miR-1896
- mmu-miR-19b-3p
- mmu-miR-145a-5p
- mmu-miR-425-5p
- mmu-miR-292a-5p
- mmu-miR-34b-5p
- mmu-miR-5127
- mmu-miR-149-5p
- mmu-miR-1192
- mmu-miR-3064-5p
- mmu-miR-466n-5p
- mmu-miR-1953
- mmu-miR-297a-5p
- mmu-miR-466a-5p
- mmu-miR-184-3p
- mmu-miR-709
- mmu-miR-743a-3p
- mmu-miR-1187
- mmu-miR-16-5p
- mmu-miR-325-3p
- mmu-miR-290a-5p
- mmu-miR-466o-3p
- mmu-miR-362-3p
- mmu-miR-466d-5p
- mmu-miR-467g
- mmu-miR-26a-5p
- mmu-miR-377-3p
- mmu-miR-24-3p
- mmu-miR-758-3p
- mmu-miR-466f-3p
- mmu-miR-297b-3p
- mmu-miR-129-2-3p
- mmu-miR-346-5p
- mmu-miR-466p-5p
- mmu-miR-5125
- mmu-miR-344f-3p
- mmu-miR-541-5p
- mmu-miR-129-5p
- mmu-miR-342-5p
- mmu-miR-17-5p
- mmu-miR-15a-5p
- mmu-miR-466i-5p
- mmu-miR-124-3p
- mmu-miR-511-3p
- mmu-miR-743b-3p
- mmu-miR-466d-3p
- mmu-miR-5108
- mmu-miR-3085-3p
- mmu-miR-7b-5p
- mmu-miR-466k
- mmu-miR-129-1-3p
- mmu-miR-883a-5p
- mmu-miR-328-3p
- mmu-miR-466l-5p
- mmu-miR-466p-3p
- mmu-miR-3470a
- mmu-miR-5101
- mmu-miR-669f-3p
- mmu-miR-1b-5p
- mmu-miR-3110-5p
- mmu-miR-1943-5p
- mmu-miR-208a-5p
- mmu-miR-329-3p
- mmu-miR-466i-3p
- mmu-miR-466e-5p
- mmu-miR-495-3p
- mmu-miR-1198-5p
- mmu-miR-3087-3p
- mmu-miR-3470b
- mmu-miR-466c-3p
- mmu-miR-342-3p
- mmu-miR-324-3p
- mmu-miR-467f
- mmu-miR-5098
- mmu-miR-466h-3p
- mmu-miR-1894-5p
- mmu-miR-5135
- mmu-miR-150-5p
- mmu-miR-466e-3p
- mmu-miR-532-3p
- mmu-miR-181a-5p
